# Pathologic Fistula

Organism: Homo sapiens
Source: Harmonizome dataset DisGeNET Gene-Phenotype Associations
Set type: phenotype
Association: gene-phenotype associations curated from genetic association studies
Measurement: genetic association by data aggregation from genome-wide association and other genetic association studies

Genes (68):
A1BG ABCB1 ACCS ACE ACSS2 AKT1 ALB ATP6V0A2 B2M CAV1 CHRM3 CRP CSF2 CTF1 CTLA4 DKK1 DNAAF3 DNAH5 DNAI1 DPEP1 EFNB2 ETS1 F11 FAAH GH1
HNF4A HSPA1B HSPA5 IGFBP3 IL10 IL13 IL17A IL23R IL6 LAMC2 MAP3K8 MAPK3 MIXL1 MMP2 MMP3 MMP9 MYH14 NF1 NHS NOD2 PCBD1 PCNT PCYT1A PLA2G15 PLEC
PTCRA PTS RAF1 RASA1 SLC22A4 SLC22A5 SLC25A1 SLC25A10 SNAI1 SST SULT1E1 TBC1D9 TET1 TGFB1 TNF TSPO ZHX2 ZIC2

Link: https://www.disgenet.org/browser/0/1/0/C0016169
